Organism: Mus musculus
Source: miEAA, miRBase Seed family mature

microRNAs (1):
- mmu-miR-1912-5p

microRNA set: GCUCAUU
